Gene list: Chemical Carcinogenesis
Species: Homo sapiens
Database: Enrichr library DisGeNET
Set type: genes associated with a disease
Resource: https://www.disgenet.org

Genes (39):
KRT14, PDLIM7, MIR21, IL1B, RALBP1, CYP1A1, PLAT, IL1A, MCM7, GABPA, ERBB3, RAC1, KEAP1, TP53, CYP1A2, GSN, NFE2L2, MGMT, CYP2D6, HRAS, CDKN2A, IL10, CYP1B1, PCSK6, RAD51,
SPARC, PLA2G1B, DEK, MT-CO2, CYP2B6, PLB1, NANOGP8, SLIT2, KRAS, CYP4F3, PPIG, PTGS2, YWHAZ, NANOG
